regulation of gene expression
Mus musculus, miEAA, miRPathDB GO Biological process mature

microRNAs (11):
- mmu-miR-1932
- mmu-miR-186-5p
- mmu-miR-7085-3p
- mmu-miR-713
- mmu-miR-532-5p
- mmu-miR-3080-3p
- mmu-miR-27a-5p
- mmu-miR-450a-5p
- mmu-miR-206-3p
- mmu-miR-369-5p
- mmu-miR-100-3p
